Organism: Mus musculus
Source: CellMarker 2.0
Tissue: Embryonic brain
Condition: normal

Marker genes (3):
- Dll3 (delta like canonical Notch ligand 3): experiment (PMID 32499648)
- Rax (retina and anterior neural fold homeobox): experiment (PMID 32499648)
- Slc1a3 (solute carrier family 1 (glial high affinity glutamate transporter), member 3): experiment (PMID 32499648)

Cell type: Ventricle cell, Embryonic brain
Papers: Molecular design of hypothalamus development. Nature 2020 (PMID 32499648)
